# hereditary spherocytosis type 1

Organism: Mus musculus
Source: Rat Genome Database disease ontology annotations
Evidence codes: IAGP association of genotype and phenotype; ISO sequence orthology

A hereditary spherocytosis that has material basis in an autosomal dominant mutation of the ANK1 gene on chromosome 8p11.21.

Genes annotated directly (4):
- Add2 (adducin 2): IAGP from MouseDO
- Ank1 (ankyrin 1, erythroid): IAGP from MouseDO; ISO from CTD; ISO from OMIM; 1 more
- Epb42 (erythrocyte membrane protein band 4.2): IAGP from MouseDO
- Spta1 (spectrin alpha, erythrocytic 1): IAGP from MouseDO

Identifier: DOID:0110916
Synonyms: ANK1-RELATED CONDITION; ANK1-RELATED DISORDERS; hereditary spherocytosis 1; HS1; SPH; SPH1
Parent terms: is a autosomal dominant disease; is a autosomal recessive disease; is a hereditary spherocytosis
